Organism: Homo sapiens
Source: Probes & Drugs

Targets (9):
- CYP1A2 (cytochrome P450 family 1 subfamily A member 2): biochemical pActivity 4.5
- GRIK1 (glutamate ionotropic receptor kainate type subunit 1): biochemical pActivity 7.46
- GRIK2 (glutamate ionotropic receptor kainate type subunit 2): agonist; biochemical pActivity 8.0; cellular pActivity 8.0
- GRIK3 (glutamate ionotropic receptor kainate type subunit 3): agonist; biochemical pActivity 8.28
- GRIK4 (glutamate ionotropic receptor kainate type subunit 4): biochemical pActivity 7.46
- GRIK5 (glutamate ionotropic receptor kainate type subunit 5): biochemical pActivity 7.46
- GRM6 (glutamate metabotropic receptor 6): cellular pActivity 5.4
- SLC1A1 (solute carrier family 1 member 1): cellular pActivity 5.22
- SLC1A2 (solute carrier family 1 member 2): inhibitor; biochemical pActivity 5.5; cellular pActivity 4.91

Compound: SYM 2081
